Organism: Homo sapiens
Source: SynGO expert annotations, shown on human orthologs

Genes annotated directly (1):
- WLS (Wnt ligand secretion mediator): (Intact tissue, Genetic transformation, Over-expression, Antibody, Electron Microscopy, Confocal) PMID 19837038

Synaptic term: trans-synaptic signalling via exosome
Identifier: GO:0099157
Parent terms: under trans-synaptic signaling
